GO term: intermediate filament organization
Species: Rattus norvegicus
Database: Gene Ontology annotations
Description: Control of the spatial distribution of intermediate filaments; includes organizing filaments into meshworks, bundles, or other structures, as by cross-linking.
Identifier: GO:0045109
Synonyms: intermediate filament organisation
Parent terms: is a intermediate filament cytoskeleton organization; is a supramolecular fiber organization
Child terms with annotated genes: intermediate filament bundle assembly (9)
Aspect: biological process
Evidence codes: IBA biological aspect of ancestor; IEA electronic annotation; ISO sequence orthology; ISS sequence or structural similarity

Genes annotated directly (16):
- Dsp (desmoplakin): involved in, IEA; ISO
- Krt71 (keratin 71): involved in, ISO
- Mtm1 (myotubularin 1): involved in, ISS; ISO
- Nefl (neurofilament light chain): acts upstream of or within, ISO | involved in, IEA; ISO
- Klhl24 (kelch-like family member 24): involved in, ISS; IEA; ISO
- Eppk1 (epiplakin 1): involved in, IEA; ISO
- Vim (vimentin): acts upstream of or within, ISO | involved in, ISS; IBA; ISO
- Plec (plectin): involved in, ISO
- Bfsp1 (beaded filament structural protein 1): involved in, ISS; ISO
- Krt8 (keratin 8): involved in, ISS
- Flg (filaggrin): acts upstream of or within, ISO
- Krt18 (keratin 18): involved in, ISS; ISO
- Gfap (glial fibrillary acidic protein): acts upstream of or within, ISO | involved in, ISS; IBA; IEA; ISO
- Shh (sonic hedgehog signaling molecule): acts upstream of or within, ISO
- Tchh (trichohyalin): acts upstream of or within, ISO | involved in, IEA
- Dnajb6 (DnaJ heat shock protein family (Hsp40) member B6): involved in, ISO

Genes annotated directly: involved in, IBA (35):
- Krt1 (keratin 1)
- Krt19 (keratin 19)
- Krt33a (keratin 33A)
- Krt80 (keratin 80)
- LOC120093742 (keratin, type II cytoskeletal 6A-like)
- Krt14 (keratin 14)
- Krt7 (keratin 7)
- Krt28 (keratin 28)
- Krt75 (keratin 75)
- Krt90 (keratin 90)
- Krt5 (keratin 5)
- Krt73 (keratin 73)
- Krt4 (keratin 4)
- Krt39 (keratin 39)
- AABR07001416.1
- Krt78 (keratin 78)
- Krt82 (keratin 82)
- Krt84 (keratin 84)
- Krt15 (keratin 15)
- Krt6a (keratin 6A)
- Krt31 (keratin 31)
- Krt72 (keratin 72)
- Krt6c (keratin 6c)
- Krt26 (keratin 26)
- Ina (internexin neuronal intermediate filament protein, alpha)
- Krt40 (keratin 40)
- Krt24 (keratin 24)
- Krt35 (keratin 35)
- Krt42 (keratin 42)
- Krt12 (keratin 12)
- Krt77 (keratin 77)
- Krt27 (keratin 27)
- Prph (peripherin)
- Krt13 (keratin 13)
- LOC102553726 (keratin, type II cytoskeletal 6A-like)

Genes annotated directly: acts upstream of or within, ISO | involved in, IBA (5):
Agfg1, Krt10, Krt17, Krt2, Krt25

Genes annotated directly: involved in, ISS; IBA; ISO (4):
Bfsp2, Des, Krt20, Krt9

Further genes annotated to more specific terms (5):
Bbln Nefh Nefm Pkp1 Pkp2
